Relations of Homo sapiens HCCS in MSigDB transcription factor motif sets, through Pathway Commons

HCCS has its expression controlled by ELK1; FOXO4.